microRNA set: NONHSAG036012
Species: Homo sapiens
Database: miEAA, NPInter precursor

microRNAs (2):
- hsa-mir-206
- hsa-mir-6807
